Disease: progressive familial intrahepatic cholestasis 1
Species: Caenorhabditis elegans
Database: Alliance of Genome Resources disease annotations
Description: A progressive familial intrahepatic cholestasis characterized by autosomal recessive inheritance that has material basis in mutation in the ATP8B1 gene on chromosome 18q21.
Identifier: DOID:0070226
Synonyms: Byler's disease; Byler disease; fatal intrahepatic cholestasis; FIC1 deficiency; PFIC1; progressive familial intrahepatic cholestasis
Parent terms: is a autosomal recessive disease; is a progressive familial intrahepatic cholestasis
Evidence codes: IEA electronic annotation

Associated genes (1):
- tat-2 (Phospholipid-transporting ATPase): implicated via orthology, IEA based on ATP8B1 (Hsa)
